Organism: Homo sapiens
Source: Human Phenotype Ontology gene annotations

Genes with this phenotype in their diseases (5):
- DIAPH3 (diaphanous related formin 3): autosomal dominant auditory neuropathy 1 (OMIM:609129)
- MPDU1 (mannose-P-dolichol utilization defect 1): MPDU1-CDG (ORPHA:79323, occasional)
- FOXL1 (forkhead box L1): otosclerosis 11 (OMIM:620576)
- OTOF (otoferlin): autosomal recessive nonsyndromic hearing loss 9 (OMIM:601071)
- PRORP (protein only RNase P catalytic subunit): combined oxidative phosphorylation deficiency 54 (OMIM:619737, 3/8)

Phenotype: Absence of acoustic reflex
Absence of the acoustic reflex, an involuntary contraction of the stapedius muscle that occurs in response to high-intensity sound stimuli.
Identifier: HP:0008529
Synonyms: Absence of acoustic middle ear muscle reflexes; Absent middle ear reflexes; Absent stapedius reflexes
Parent terms: is a Abnormality of the acoustic reflex
